ATP13A1 (Homo sapiens): relations recorded in MSigDB transcription factor motif sets

ATP13A1 has its expression controlled by ELK1; IRF1; NHLH1; STAT1; STAT2; TAL1; TCF3; TCF4; YY1; ZBTB14.